Organism: Homo sapiens
Source: miEAA, miRBase Seed family mature

microRNAs (3):
hsa-let-7f-2-3p, hsa-miR-1185-2-3p, hsa-miR-1185-1-3p

microRNA set: UAUACAG
